# response to mercury ion

Organism: Drosophila melanogaster
Source: Gene Ontology annotations
Aspect: biological process
Evidence codes: IDA direct assay; IMP mutant phenotype

Any process that results in a change in state or activity of a cell or an organism (in terms of movement, secretion, enzyme production, gene expression, etc.) as a result of a mercury ion stimulus.

Genes annotated directly (3):
- Cyp6g1 (Cytochrome P450 6g1): involved in, IMP PMID:22699155
- MtnE (Metallothionein E): involved in, IDA PMID:21870250
- TotA (Turandot A): involved in, IMP PMID:22546818

Identifier: GO:0046689
Synonyms: response to mercury
Parent terms: is a response to metal ion
